Organism: Homo sapiens
Source: PathWhiz, Enrichment Map gene sets

Genes (21):
ACAT2 CYP51A1 DHCR24 EBP FDFT1 FDPS GGPS1 HMGCR HSD17B7 IDI1 LIPA LSS MSMO1 MVD MVK NSDHL PMVK SC5D SOAT1 SQLE TM7SF2

Pathway: Desmosterolosis
Identifier: PW000097
